Organism: Candidozyma auris
Source: Gene Ontology annotations
Aspect: molecular function
Evidence codes: IEA electronic annotation

Genes annotated directly (1):
- B9J08_002675: enables, IEA

GO term: 5'-3' DNA/RNA helicase activity
Unwinding of a DNA/RNA duplex in the 5' to 3' direction, driven by ATP hydrolysis.
Identifier: GO:0033678
Synonyms: 5' to 3' DNA/RNA helicase activity; ATP-dependent 5' to 3' DNA/RNA helicase activity; ATP-dependent 5'-3' DNA/RNA helicase activity
Parent terms: is a DNA/RNA helicase activity
